Organism: Mus musculus
Source: Mouse Genome Informatics, Mammalian Phenotype annotations of single-gene genotypes

Genes whose perturbation gives this phenotype (2):
- Bmp8a (bone morphogenetic protein 8a): Bmp8a<tm1Blh>/Bmp8a<tm1Blh> PMID:9463357
- Mfge8 (milk fat globule EGF and factor V/VIII domain containing): Mfge8<tm1Shur>/Mfge8<tm1Shur> PMID:19240116

Phenotype: epididymis epithelium degeneration
pathological deterioration of the layer of secretory cells which lines the epididymis
Identifier: MP:0004934
Synonyms: epididymis epithelial degeneration
Parent terms: is a abnormal epididymis epithelium morphology; is a epididymis degeneration
